# fibrosarcoma

Organism: Caenorhabditis elegans
Source: Alliance of Genome Resources disease annotations
Evidence codes: IEA electronic annotation

A connective tissue cancer that has material basis in fibrous connective tissue and characterized by the presence of immature proliferating fibroblasts or undifferentiated anaplastic spindle cells in a storiform pattern.

Associated genes (1):
- cdc-42 (Cell division control protein 42 homolog): implicated via orthology, IEA based on CDC42 (Hsa)

Further genes annotated to more specific terms (2):
- mdl-1 (Mad-like protein 1)
- pvf-1 (Platelet-derived growth factor (PDGF) family profile domain-containing protein)

Identifier: DOID:3355
Synonyms: fibrocytic tumor; fibrosarcoma of soft tissue; fibrosarcomas
Parent terms: is a sarcoma; is a connective tissue cancer; is a Fibrous Tissue Neoplasms
Child terms with annotated genes: dermatofibrosarcoma protuberans (1); neurofibrosarcoma (1)
